Organism: Caenorhabditis elegans
Source: WormBase phenotype annotations
Further genes annotated only to more specific terms: 410

Genes whose perturbation gives this phenotype (16):
- arx-2 (Actin-related protein 2): (RNAi) WBPaper00037146
- arx-3 (Actin-related protein 2/3 complex subunit): (RNAi) WBPaper00037146
- arx-4 (putative actin-related protein 2/3 complex subunit 2): (RNAi) WBPaper00037146
- cyk-1 (WAPL domain-containing protein): (RNAi) WBPaper00037146
- dsh-2 (DiSHevelled related): (RNAi) WBPaper00037146
- emb-3: (allele) WB:WBVar00087766
- F56A11.6 (uncharacterized protein): (RNAi) WBPaper00037146
- gex-2 (Cytoplasmic FMR1-interacting protein homolog): (RNAi) WBPaper00037146
- gsk-3 (Glycogen synthase kinase-3): (RNAi) WBPaper00037146
- mel-28 (Protein mel-28): (RNAi) WBPaper00028457
- mig-5 (Segment polarity protein dishevelled homolog mig-5): (RNAi) WBPaper00037146
- mom-2 (Protein mom-2): (RNAi) WBPaper00037146
- mom-5 (Protein mom-5): (RNAi) WBPaper00037146
- sas-4 (Spindle assembly abnormal protein 4): (RNAi) WBPaper00031837
- spd-2 (Spindle-defective protein 2): (RNAi) WBPaper00013494
- Y18D10A.29 (ncRNA): (RNAi) WBPaper00037146

Phenotype: embryonic cell organization biogenesis variant
Variations in the processes that are carried out at in the embryo which results in its formation or the arrangement of constituent parts, compared to control.
Identifier: WBPhenotype:0000764
Parent terms: is a embryonic development variant; is a embryonic cell physiology variant; is a cell organization biogenesis variant
Child terms with annotated genes: spindle defective early emb (242); centrosome pair and associated pronuclear rotation variant (12); cortical dynamics defective early emb (33); nucleus defective early emb (188); pronuclear nuclear appearance variant emb (182); cortical blebs present (4)
